negative regulation of circadian sleep/wake cycle, non-REM sleep (GO:0042323)
Rattus norvegicus, miEAA, GO Annotations indirect mature

microRNAs (3):
rno-miR-150-5p, rno-miR-342-3p, rno-miR-290
